microRNA set: Protein export
Species: Homo sapiens
Database: miEAA, miRPathDB KEGG mature

microRNAs (8):
- hsa-miR-16-5p
- hsa-miR-30a-5p
- hsa-miR-3688-3p
- hsa-miR-4318
- hsa-miR-514a-3p
- hsa-miR-514b-3p
- hsa-miR-5589-3p
- hsa-miR-646
